usp33
Homo sapiens, Harmonizome dataset GeneRIF Biological Term Annotations

ubiquitin specific peptidase 33. This gene encodes a deubiquinating enzyme important in a variety of processes, including Slit-dependent cell migration and beta-2 adrenergic receptor signaling. The protein is negatively regulated through ubiquitination by von Hippel-Lindau tumor protein (VHL). Alternative splicing results in multiple transcript variants and protein isoforms. [provided by RefSeq, Jun 2012] (NCBI Entrez Gene Database, 23032)

Set type: biological term
Association: gene-biological term associations from literature-supported statements describing functions of genes
Measurement: association by literature curation

Genes (9):
- ARRB2 (arrestin beta 2)
- CCP110 (centriolar coiled-coil protein 110)
- HERC2 (HECT and RLD domain containing E3 ubiquitin protein ligase 2)
- MDM2 (MDM2 proto-oncogene)
- RALB (RAS like proto-oncogene B)
- ROBO1 (roundabout guidance receptor 1)
- SLIT2 (slit guidance ligand 2)
- USP33 (ubiquitin specific peptidase 33)
- VCP (valosin containing protein)
